# 453 min post first-cleavage Ce

Organism: Caenorhabditis elegans
Source: WormBase development annotations

The time period encompassing the 453rd minute post first cleavage at 20 Centigrade with respect to Sulston's lineage tree.

Genes expressed at this stage: WBPaper00040986 (56):
- dhhc-10 (Palmitoyltransferase)
- R144.3 (C2H2-type domain-containing protein)
- sdz-28 (BTB domain-containing protein)
- nfyb-1 (Nuclear transcription factor Y subunit nfyb-1)
- nhr-25 (Nuclear hormone receptor family member nhr-25)
- ceh-16 (Homeobox protein engrailed-like ceh-16)
- ama-1 (DNA-directed RNA polymerase II subunit RPB1)
- lin-26 (Transcription factor lin-26)
- C25D7.10 (TPT domain-containing protein)
- fkh-4 (Forkhead box protein fkh-4)
- gadr-1 (pseudo)
- lsy-27 (Zinc finger protein lsy-27)
- mab-5 (Homeobox protein mab-5)
- F21D5.9 (C2H2-type domain-containing protein)
- elt-1 (GATA-type domain-containing protein;Transcription factor elt-1)
- madf-10 (MADF domain-containing protein)
- ceh-6 (Homeobox protein ceh-6)
- nhr-68 (NR LBD domain-containing protein;Nuclear hormone receptor family member nhr-68)
- zip-8 (bZIP transcription factor 8)
- nhr-49 (NR LBD domain-containing protein;Nuclear hormone receptor family member nhr-49)
- eor-1 (C2H2-type domain-containing protein;Zinc finger protein)
- nhr-69 (Nuclear hormone receptor family member nhr-69)
- saeg-2 (Suppressor of activated egl-4 protein 2)
- lin-39 (Homeobox protein lin-39)
- elt-6 (Transcription factor elt-6)
- cep-1 (Transcription factor cep-1)
- ceh-21 (Homeobox protein ceh-21)
- swsn-7 (ARID domain-containing protein;SWI/SNF chromatin remodeling complex subunit swsn-7)
- pal-1 (Homeobox protein pal-1)
- ges-1 (Gut esterase 1)
- unc-130 (Forkhead box protein unc-130)
- pgp-3 (Multidrug resistance protein pgp-3)
- egl-27 (Egg-laying defective protein 27;GATA-type domain-containing protein)
- C50F7.5 (Basic proline-rich protein)
- die-1 (C2H2-type domain-containing protein)
- egl-5 (Homeobox protein egl-5)
- tbx-8 (T-box transcription factor tbx-8)
- ceh-41 (Homeobox domain-containing protein)
- ceh-43 (Homeobox domain-containing protein;Homeobox protein ceh-43)
- alr-1 (Homeobox ARX homolog alr-1)
- nhr-23 (Nuclear hormone receptor family member nhr-23)
- cdc-5L (Cell division cycle 5-like protein)
- pha-4 (Defective pharyngeal development protein 4)
- nhr-171 (Nuclear receptor domain-containing protein)
- ttx-3 (LIM/homeobox protein ttx-3)
- cnd-1 (Neurogenic differentiation factor 1)
- rad-54.L2 (Helicase ARIP4;Helicase ATP-binding domain-containing protein)
- myrf-2 (Myelin regulatory factor homolog 2, N-terminal)
- moe-3 (CCCH-type zinc finger protein moe-3)
- sup-37 (C2H2-type domain-containing protein)
- tps-2 (Alpha,alpha-trehalose-phosphate synthase;Trehalose-6-phosphate phosphatase C-terminal domain-containing protein)
- attf-4 (AT hook-containing protein attf-4)
- dsl-1 (Delta-like protein dsl-1)
- mnm-2 (Zinc finger protein mnm-2)
- rbm-26 (C3H1-type domain-containing protein;RRM domain-containing protein)
- glp-1 (glp-1/Notch intracellular domain)

Identifier: WBls:0000564
Parent terms: is a occurrent; is a C. elegans life stage occurring during 1.5-fold embryo; part of 1.5-fold embryo Ce
